GO term: lens placode formation involved in camera-type eye formation
Species: Canis lupus familiaris
Database: Gene Ontology annotations
Description: Establishment and formation of the optic placode, paired ectodermal placodes that become invaginated to form the embryonic lens vesicles.
Identifier: GO:0046619
Synonyms: optic placode formation in camera-type eye; optic placode formation involved in camera-style eye
Parent terms: is a lens placode formation; part of embryonic camera-type eye formation
Aspect: biological process
Evidence codes: IEA electronic annotation

Genes annotated directly (1):
- PROX1 (prospero homeobox 1): involved in, IEA
